Organism: Homo sapiens
Source: Harmonizome dataset NURSA Protein Complexes
Set type: protein complex
Association: protein-protein complex associations by identification of protein in complex recovered using IP-MS
Measurement: protein complex by immuno-precipitation followed by mass spectrometry

Genes (170):
ABCF2, ACTG1, ACTG2, AIMP2, ANXA2, ARHGEF2, AZGP1, BAG2, BAG3, BEGAIN, BICD2, CCDC88C, CCT2, CCT3, CCT4, CCT5, CCT7, CCT8, CEP170, CEP97, CKAP5, CLASP1, CLASP2, CLTC, CLTCL1,
CNN2, CNOT1, CNOT11, CNOT12, CNOT3, CNOT7, CNOT9, COPZ1, CSNK1A1L, CTNND1, CUL2, CUL4A, CUL5, DARS1, DCD, DDB1, DDIT4, DDX17, DDX3X, DDX3Y, DIAPH1, DIAPH3, DLAT, DNM3, DOCK9,
DTX3L, DUSP9, EEF1A1, EEF1A2, EEF1B2, EEF1D, EIF2S1, EIF4A3, EIF4G1, EPRS1, FHL3, FKBP15, FLYWCH2, FNBP4, GCN1, HAUS6, HEATR5A, HNRNPU, HRNR, HSP90AA1, HSP90AB1, HSPA1B, HSPA1L, HSPA2, HSPA5,
HSPA6, HSPA8, HSPB1, IARS1, IPO5, IQGAP1, KARS1, KIF11, KIF14, KNSTRN, KPNB1, LARS1, LDHA, LRRFIP1, MAGED2, MAP4, MARS1, MTCL1, MYBPC2, NCAPG, NSF, NUFIP2, NUP205, NUP58, PARP9,
PATL1, PCBP1, PCBP2, PCBP3, PCMTD1, PFKP, PLOD1, PLOD3, PNO1, POLDIP3, PRDX1, PRKAA1, PRKAG1, PRKAR2A, PUM1, QARS, RAB33B, RACGAP1, RARS1, RAVER1, RFC4, RIC8B, RIN1, RPL11, RPL7,
RPLP0, RPS3, RRM2, RRN3, RUVBL1, S100A7, S100A9, SACK1G, SEC13, SEC16A, SHC1, SMC2, SPAG5, SPTAN1, SQSTM1, SRRM2, TANC1, TBC1D10A, TCEANC2, TJP1, TRIM21, TRIM33, TRIP13, TUBA1C, TUBA3E,
TUBA4A, TUBB, TUBB2A, TUBB4B, TUBB6, TUBB7P, UBA5, UBA52, UBAP2L, UBE2Z, USO1, USP10, VARS1, VIM, VPS52, XPO1, YWHAB, YWHAG, ZSWIM8, ZW10

Set: BL2389 (CUL4A)
